hsa-miR-615-5p
Homo sapiens, Harmonizome dataset TargetScan Predicted Conserved microRNA Targets

Link: http://www.targetscan.org/cgi-bin/targetscan/vert_70/targetscan.cgi?mirg=hsa-miR-615-5p
Set type: microRNA
Association: target gene-microRNA associations predicted using conserved miRNA seed sequences
Measurement: association by computational motif search

Genes (120):
- RGL3 (ral guanine nucleotide dissociation stimulator like 3)
- TPM3 (tropomyosin 3)
- BRCA1 (BRCA1 DNA repair associated)
- CD3E (CD3 epsilon subunit of T-cell receptor complex)
- RGS6 (regulator of G protein signaling 6)
- MED20 (mediator complex subunit 20)
- SPMIP5 (sperm microtubule inner protein 5)
- ENTREP2 (endosomal transmembrane epsin interactor 2)
- SYT3 (synaptotagmin 3)
- TBC1D10C (TBC1 domain family member 10C)
- GUCY2D (guanylate cyclase 2D, retinal)
- LENEP (lens epithelial protein)
- RAB24 (RAB24, member RAS oncogene family)
- GRIK5 (glutamate ionotropic receptor kainate type subunit 5)
- B4GALT3 (beta-1,4-galactosyltransferase 3)
- RXRB (retinoid X receptor beta)
- PITX1 (paired like homeodomain 1)
- SHISA9 (shisa family member 9)
- PRCC (proline rich mitotic checkpoint control factor)
- SCN2B (sodium voltage-gated channel beta subunit 2)
- SERTAD3 (SERTA domain containing 3)
- DMBX1 (diencephalon/mesencephalon homeobox 1)
- IGF2 (insulin like growth factor 2)
- DRD2 (dopamine receptor D2)
- ARHGEF17 (Rho guanine nucleotide exchange factor 17)
- NLGN2 (neuroligin 2)
- ARL8A (ARF like GTPase 8A)
- GLG1 (golgi glycoprotein 1)
- RIMS4 (regulating synaptic membrane exocytosis 4)
- MAP3K11 (mitogen-activated protein kinase kinase kinase 11)
- GGT7 (gamma-glutamyltransferase 7)
- LINGO1 (leucine rich repeat and Ig domain containing 1)
- SEMA4C (semaphorin 4C)
- COL5A1 (collagen type V alpha 1 chain)
- GIPC3 (GIPC PDZ domain containing family member 3)
- MPDU1 (mannose-P-dolichol utilization defect 1)
- PHF8 (PHD finger protein 8)
- PPP5C (protein phosphatase 5 catalytic subunit)
- ADAMTS14 (ADAM metallopeptidase with thrombospondin type 1 motif 14)
- HSPB7 (heat shock protein family B (small) member 7)
- CENPB (centromere protein B)
- ZBTB47 (zinc finger and BTB domain containing 47)
- RAB5B (RAB5B, member RAS oncogene family)
- IKZF2 (IKAROS family zinc finger 2)
- HCN4 (hyperpolarization activated cyclic nucleotide gated potassium channel 4)
- CAMK2N2 (calcium/calmodulin dependent protein kinase II inhibitor 2)
- LSAMP (limbic system associated membrane protein)
- PDE5A (phosphodiesterase 5A)
- NACC1 (nucleus accumbens associated 1)
- STC1 (stanniocalcin 1)
- RIMS3 (regulating synaptic membrane exocytosis 3)
- VSTM2L (V-set and transmembrane domain containing 2 like)
- SCRT2 (scratch family transcriptional repressor 2)
- DAGLA (diacylglycerol lipase alpha)
- ZNF319 (zinc finger protein 319)
- DNAJC6 (DnaJ heat shock protein family (Hsp40) member C6)
- DMPK (DM1 protein kinase)
- RNF121 (ring finger protein 121)
- RAB9B (RAB9B, member RAS oncogene family)
- BMP1 (bone morphogenetic protein 1)
- PAX5 (paired box 5)
- USH1G (USH1 protein network component sans)
- OAS3 (2'-5'-oligoadenylate synthetase 3)
- SHMT2 (serine hydroxymethyltransferase 2)
- EIF5A2 (eukaryotic translation initiation factor 5A2)
- BRD2 (bromodomain containing 2)
- SLC25A36 (solute carrier family 25 member 36)
- MCTS1 (MCTS1 re-initiation and release factor)
- APH1A (aph-1A gamma-secretase subunit)
- PHLDA3 (pleckstrin homology like domain family A member 3)
- CAPN15 (calpain 15)
- CDH2 (cadherin 2)
- ESRRA (estrogen related receptor alpha)
- MAPRE3 (microtubule associated protein RP/EB family member 3)
- CTIF (cap binding complex dependent translation initiation factor)
- ZBTB7B (zinc finger and BTB domain containing 7B)
- MGRN1 (mahogunin ring finger 1)
- GNAI2 (G protein subunit alpha i2)
- JUND (JunD proto-oncogene, AP-1 transcription factor subunit)
- PHF19 (PHD finger protein 19)
- PITPNM3 (PITPNM family member 3)
- MNT (MAX network transcriptional repressor)
- HIP1 (huntingtin interacting protein 1)
- KCNQ4 (potassium voltage-gated channel subfamily Q member 4)
- MED29 (mediator complex subunit 29)
- TMEM132B (transmembrane protein 132B)
- SRC (SRC proto-oncogene, non-receptor tyrosine kinase)
- AGAP2 (ArfGAP with GTPase domain, ankyrin repeat and PH domain 2)
- SAMD10 (sterile alpha motif domain containing 10)
- KSR2 (kinase suppressor of ras 2)
- WIZ (WIZ zinc finger)
- TRAF4 (TNF receptor associated factor 4)
- TCF15 (transcription factor 15)
- MN1 (MN1 proto-oncogene, transcriptional regulator)
- HIC2 (HIC ZBTB transcriptional repressor 2)
- EFNA3 (ephrin A3)
- ETS1 (ETS proto-oncogene 1, transcription factor)
- ANK1 (ankyrin 1)
- SYT7 (synaptotagmin 7)
- NECTIN4 (nectin cell adhesion molecule 4)
- CENPP (centromere protein P)
- PPP2R1A (protein phosphatase 2 scaffold subunit Aalpha)
- HAPLN4 (hyaluronan and proteoglycan link protein 4)
- MINK1 (misshapen like kinase 1)
- PTGS1 (prostaglandin-endoperoxide synthase 1)
- CYTH2 (cytohesin 2)
- MAPKAPK2 (MAPK activated protein kinase 2)
- JUNB (JunB proto-oncogene, AP-1 transcription factor subunit)
- WNK1 (WNK lysine deficient protein kinase 1)
- GNG7 (G protein subunit gamma 7)
- CACNG2 (calcium voltage-gated channel auxiliary subunit gamma 2)
- ZCCHC3 (zinc finger CCHC-type containing 3)
- ARF3 (ARF GTPase 3)
- SP7 (Sp7 transcription factor)
- SYNGAP1 (synaptic Ras GTPase activating protein 1)
- GRIK3 (glutamate ionotropic receptor kainate type subunit 3)
- RBBP4 (RB binding protein 4, chromatin remodeling factor)
- CPLX2 (complexin 2)
- SLC22A3 (solute carrier family 22 member 3)
- IFFO2 (intermediate filament family orphan 2)
